# SNAP receptor activity

Organism: Xenopus tropicalis
Source: Gene Ontology annotations
Aspect: molecular function
Evidence codes: IBA biological aspect of ancestor; IEA electronic annotation

Acting as a marker to identify a membrane and interacting selectively with one or more SNAREs on another membrane to mediate membrane fusion.

Genes annotated directly: enables, IEA (4):
stx11, stx6, stx18, XB5896658

Genes annotated directly: enables, IEA; IBA (14):
- vti1b (vesicle transport through interaction with t-SNAREs 1B)
- sec22b (SEC22 homolog B, vesicle trafficking protein)
- vti1a (vesicle transport through interaction with t-SNAREs 1A)
- stx16 (syntaxin 16)
- stx1a (syntaxin 1A)
- bnip1 (BCL2/adenovirus E1B 19kDa interacting protein 1)
- stx4 (syntaxin 4)
- gosr2 (golgi SNAP receptor complex member 2)
- stx3 (syntaxin 3)
- stx1b (syntaxin 1B)
- stx12 (syntaxin 12)
- stx2 (syntaxin 2)
- stx5 (syntaxin 5)
- tsnare1 (t-SNARE domain containing 1)

Genes annotated directly: enables, IBA (16):
snap29, bet1l, use1, stx7, vamp2, bet1, ykt6, vamp3, znf385b, vamp7, gosr1, vamp1, snap25, snap23, LOC100491227, vamp8

Identifier: GO:0005484
Synonyms: SNARE
Parent terms: is a protein-macromolecule adaptor activity; part of fusogenic activity
